HTR3D (Homo sapiens): relations recorded in curated interaction databases

HTR3D interacts with HSDL1 (IntAct/BioGRID) [PMID 28514442]; HTR3A (IntAct) [PMID 17392525]; LRFN4 (IntAct/BioGRID) [PMID 28514442, 33961781]; RSPRY1 (IntAct/BioGRID) [PMID 28514442].
HTR3D is in a complex with HTR3A (IntAct) [PMID 14681455, 17392525, 24528238].